Disease: classic or attenuated familial adenomatous polyposis
Species: Homo sapiens
Database: GenCC gene-disease validity submissions
Identifier: MONDO:0021057

Genes (1):
- APC (APC regulator of Wnt signaling pathway): definitive (autosomal dominant, ClinGen) PMID:7753829 PMID:8090754
